tRNA-specific adenosine deaminase activity
Candida parapsilosis CDC317, Gene Ontology annotations

Catalysis of the reaction: adenosine + H2O = inosine + NH4+, in a tRNA molecule.

Identifier: GO:0008251
Synonyms: tRNA-adenosine deaminase activity
Parent terms: is a adenosine deaminase activity; is a catalytic activity, acting on a tRNA
Child terms with annotated genes: tRNA-specific adenosine-34 deaminase activity (1)
Aspect: molecular function
Evidence codes: IEA electronic annotation

Genes annotated directly (1):
- CPAR2_300150 (tRNA-specific adenosine deaminase): enables, IEA

Further genes annotated to more specific terms (1):
CPAR2_207670
